Organism: Sus scrofa
Source: Gene Ontology annotations
Aspect: molecular function
Evidence codes: IBA biological aspect of ancestor; IEA electronic annotation

Genes annotated directly (2):
- TLCD3B (TLC domain containing 3B): enables, IBA; IEA
- CERS4 (ceramide synthase 4): enables, IEA

Genes annotated directly: enables, IEA; IBA (5):
- CERS6 (ceramide synthase 6)
- CERS3 (ceramide synthase 3)
- CERS2 (ceramide synthase 2)
- CERS5 (ceramide synthase 5)
- GDF1 (growth differentiation factor 1)

GO term: sphingosine N-acyltransferase activity
Catalysis of the reaction: acyl-CoA + sphingosine = CoA + N-acylsphingosine.
Identifier: GO:0050291
Synonyms: ceramide synthase activity; dihydroceramide synthase activity
Parent terms: is a acyltransferase activity, transferring groups other than amino-acyl groups
